ZNF354C (zinc finger protein 354C)
Homo sapiens, ChEA3 tissue library, skin

Content: genes co-expressed with the factor in samples of this tissue

Co-expressed genes (300):
RP11-281O15.7 TMX4 RP11-76E16.2 TMEM203 AC007325.3 AC023491.1 MRPL20P1 ZNF644 PURA ATP5PDP3 SMPD4 HIBADH GMCL2 RP11-155G14.1 DMAP1 RP11-72H11.1 RP11-402L1.12 RLIM RPL13P6 BTF3P10 CLIC4P3 RPL19P13 ANKRD34A RP11-601I15.1 ADNP2
RP11-366M4.17 ORC2 RP11-451H23.1 RP11-417N10.5 PPP4R2 JADE3 PABPC1P9 DMXL2 KIAA1958 ZNF582 WAPL SENP6 RAB3GAP2 AC019129.1 RPL36AP55 RBM27 RP1-127B20.4 RP11-686D22.3 RP11-85L21.5 XXBAC-BPGBPG24O18.1 RP11-667M19.1 CTC-550B14.1 RP11-674E16.1 RP11-392A14.9 VPS37A
SASS6 HNRNPA1P13 XRN2 KRT18P26 LRPPRC DHX15 TNPO1 HAUS3 PAWR CTTNBP2 RPL19P11 EXOC5 SMC6 RP11-697H10.1 ADAM1A RP11-54D18.4 RBMS1 RP11-175I17.6 G3BP1 CTA-215D11.4 RP11-574K11.27 RP11-365O16.1 CEND1 TMED7 SMARCA5
RP11-270L13.1 SMAD4 AHCTF1 CAND1 UHMK1 ASCC3 IPO7 GS1-309P15.4 RP11-934B9.3 NUFIP2 BTBD8 ANAPC1 SIRPAP1 RP11-321A17.3 PANX1 AC073264.10 ZNF33A NCKAP1 ZDHHC20 RP11-179H18.5 OPA1 AC005786.3 CTC-458A3.1 RP5-882O7.1 ICE1
ACSL4 DDX6 G3BP2 MIB1 RC3H2 ZSCAN29 WDR36 LGR4 RP11-269C4.1 ZNF839 ZMYM2 PIK3CA PTAR1 NPB RPS24P13 RPS12P26 KLHL11 RIF1 MAN2A1 SLC4A7 PANK3 TASOR2 TPI1P4 AC008171.1 RPL10AP3
XPO1 NAA50 RSL24D1P6 RP4-781L3.1 MRPS30 RP13-258O15.1 RDH14 RP11-382A20.3 PIK3C2A RIC1 IPO5 PSD3 SNAPIN XPO5 KIF2A ATP13A3 UBE3A SP3 RFC1 ZNF84 GPR180 TENT4B MIOS PARG RIC8B
CYP2F1 CLTC PTPRG HSPA4 AKAP11 LRP6 SYNCRIP TRIP12 RP11-681N23.1 CEBPZ SACS IFRD1 MATR3 ZNF484 RP11-686G8.1 RP5-994D16.12 SLC25A24 UGGT1 RP4-609E1.2 TOP2B SELENOI CTBP2 BNIP3P27 NUCKS1 WDR25
PRPF40A PIK3R4 LTN1 RANBP2 DYRK1A ECPAS RP11-529H20.3 AC073476.1 CLIC4 SOCS4 ZNF649 RP11-24C14.1 CFAP97 OR2C3 DHRS4L1 ZFC3H1 RP11-157F20.1 XPO4 RP11-1109M24.14 AZIN1 SWI5 SMCHD1 RBM12 RSAD1 CIP2A
SPCS3 NUDT21 LMBR1 MRPL19 EIF4G2 MSH6 PDS5A USP12 CTC-232H10.1 AFF4 FANCM CSDE1 SIRT1 HSP90AB6P RMP64 RP11-242C24.2 CCDC88A ARHGAP42 OCRL TM9SF3 FAR1 RP11-713H12.2 USP9X YTHDF3 FGD4
NR3C1 ZNF678 CHML MTREX RP11-333A23.1 PQBP1 TNPO3 PALM2AKAP2 FNBP1L AC008173.1 CANX EIF4B NUP133 RP11-829H16.2 CDC50A PAXBP1 CHD1 HYCC1 ARHGAP21 SRSF1 CREB1 PLEKHA8 STX6 BNIP3P22 DCTN5
TRAPPC11 NUP153 FBXO30 PHF3 RP11-436H11.1 TNRC6C TMOD2 LYPD6 AC008280.3 GPD2 AGPAT5 RP11-193F5.4 SCAF8 MEX3C STK40 RNGTT RP11-306K13.1 HOMER1 CH17-64J14.4 ARPP19 ARHGAP5 SLC30A5 RP11-374M1.9 HS2ST1 APPL1
G2E3 DDX21 YAP1 AC069063.2 MIS18BP1 DCAF17 MTX3 RP3-417G15.1 PTGES3P1 HBS1L FABP5P11 BDP1 FAT1 RP11-613F22.6 FAM20B ARL5B AC008753.3 AC021016.7 NAA30 C1GALT1 GDI2P2 KIF5B MAGI1 RP11-75A9.1 RP4-597J3.1
